MAPK1IP1L (Homo sapiens): relations recorded in MSigDB transcription factor motif sets

MAPK1IP1L has its expression controlled by HSF1; HSF2; LEF1.